Organism: Mus musculus
Source: Gene Ontology annotations
Aspect: biological process
Evidence codes: IBA biological aspect of ancestor; IDA direct assay; IMP mutant phenotype; ISO sequence orthology

Genes annotated directly (3):
- Gde1 (glycerophosphodiester phosphodiesterase 1): involved in, IMP PMID:18227059; IBA
- Alpl (alkaline phosphatase, liver/bone/kidney): involved in, IDA PMID:41145834
- Chka (choline kinase alpha): involved in, ISO

GO term: ethanolamine metabolic process
The chemical reactions and pathways involving ethanolamine (2-aminoethanol), an important water-soluble base of phospholipid (phosphatidylethanolamine).
Identifier: GO:0006580
Synonyms: ethanolamine metabolism
Parent terms: is a amine metabolic process; is a primary alcohol metabolic process
